Organism: Homo sapiens
Source: ChEA3 tissue library, innate immunity
Content: genes co-expressed with the factor in samples of this tissue

Co-expressed genes (300):
RPS6P7 RP11-834C11.7 CH17-60O17.7 NMD3P1 RP11-236P24.1 SHLD2P2 RNF43 SRMP2 HMGB1P16 RP11-1084A12.1 RP11-677M14.6 CCDC187 RP11-142L1.3 XBP1P1 OR2AO1P RP11-1060J15.3 EEF1DP6 FAM90A16 FAM90A18 FAM90A19 FAM90A9 OR11H12 HMGB1P7 RPL36AP13 PCGF7P
CTD-2643K12.1 MROH2B DAO RPL32P26 RP11-480N24.4 RPS3AP41 RP11-50E11.2 DBIL5P2 RP11-151H2.3 OR11H13P RP11-432M8.18 RP11-383F6.1 MBD3L3 RP11-347J14.4 RPS6P16 RP11-73E6.2 IGKV1-9 TEX12 NFX1 UCP3 FTLP15 ANKFN1 BANK1 OTP ANAPC4
TRAV29DV5 FAM50B RP11-766H1.1 AC003006.7 SACK1C OBSCN-AS1 OR2A7 ZSCAN21 ATP6V1G1P7 MTND5P5 DPH7 SMIM22 HMGB1P8 PABPC1P11 ST13P5 RPS26P56 RP11-175P19.2 LYG2 RP5-1009N12.1 ZNF460 TULP1 RP11-472B18.1 NME9 RP11-767N6.2 AGAP10P
MATN1 MYO18B CFAP65 RPS11P6 KCNJ12 PIGFP2 DND1P1 RP13-585F24.1 HERPUD2 EMBP1 SYCE2 RPSAP18 TBX4 XRCC6P2 RP11-95J11.1 ZRSR2P1 TREML2 FAM9C GFRAL SLC23A3 PDILT ESAM EIF3EP2 PRORSD1P SYPL2
CTD-2542C24.2 EHMT1 PPP1R14D DPPA3 PYHIN1 RP11-464D20.2 SOSTDC1 CTRL CEP164P1 WFDC3 ZNF221 RP11-209M4.1 THAP12P9 SPPL2B MBLAC1 SLC35A4 OR11A1 ZNF587B FAM90A24 FFAR1 IGSF1 UNC45B ZNF780B PROX2 IGHV3-30
USP29 DFFB ANKAR TM4SF20 POU6F2 H3C6 TOP3A ART3 TEX11 STRIP1 AC007969.5 COL20A1 GPR63 RP11-64D22.1 ANKRD36BP1 RGSL1 PARN RP11-253E3.1 FAM238B RPSAP49 SNTN RPL17P33 TPTE2P2 ADPRH BMS1P17
DDX19B RP3-340H11.2 PKD2L2 PRR23C RPS12P20 C1orf167 ANXA13 CKLF-CMTM1 GDPD4 OSBPL7 WDR72 CABP1 CYP17A1 ALG12 AL049794.1 BBS4 RP11-111H13.1 ATP5MGL ALKBH4 RP11-333E13.4 GPX2 SH3TC2 CTD-2179L22.1 RP11-364B6.2 RP11-69L16.5
KLF2P4 ACSM2B C8orf74 DNAAF10 TYW1 BUB3 VN1R2 GDF5 GVQW1 STAG3L4 DRC5 ZNF594 FUT2BP TSACC PANO1 ZNF658 NOXO1 GLRXP3 C1orf210 CARM1LP ZNF776 TADA2A FBXL9P FBXW12 FAM74A4
KCNJ14 ZNF630 IL20RB PCDH9 SDHAF3 MOV10L1 RP5-961K14.2 RP11-346I3.2 STK3 SLC28A2 UFL1 SPIDR CTD-2568A17.1 TARM1 ARHGAP42P4 NWD1 NBPF14 ASB8 UGT2A1 ZPBP2 MOBP DOCK8-AS1 ART4 ZNF101 UGT8
PRICKLE3 GRM7 CTD-3035D6.1 WFDC11 CPN2 RAX2 RP11-1016B18.1 LGSN BTN3A2 RASSF6 ZNF263 RGR RPL7P41 CTCFL MSANTD1 RP11-77H9.1 CIAO3 HSD17B7P2 SMIM31 RPL13AP20 LDHAL6CP RP11-10L12.2 IYD ASB16 PTGES3L
MTPAP AC007326.1 CFAP299 L1TD1 THAP11 CDH15 RP11-17M15.2 RP11-694O4.1 PCDHGA5 RP11-586D19.1 C20orf144 SLC6A14 RP11-564A8.4 DMGDH NPAP1 BCL2L15 SLC22A25 RP11-179A10.2 MRLN ITFG2 LRRC34 ZNF280C RP11-308D16.2 IGKJ1 KCNH6
HTN3 DMBX1 LINC02898 RP11-153I24.5 NOS2P3 XX-CR54.1 CLEC3A EPS15P1 RIPPLY3 GDPD1 ADIPOQ ZNF430 CNBD2 ZC3H12B DR1 RHBG ANKRD45 HMCN2 CTD-2301A4.3 MALL ZNF790 NANOG ST6GAL1 NPAP1P2 RBM41

Transcription factor: ZNF559 (zinc finger protein 559)
